MiRTarBase microRNA Targets
Organism: Homo sapiens
Source: Harmonizome
Target genes of microRNAs from published experiments

ebv-miR-BART6-5p: DICER1
ebv-miR-BART3-3p: IPO7, RAB13
ebv-miR-BART16: RAB13, TOMM22
hsa-let-7d-3p: CAPN15
hsa-let-7e-3p: COPS6, COPS8, GPS1, PHF23
hsa-let-7b-3p: LNPK, SYT4
hsa-let-7f-1-3p: HNRNPM, MECR
hsa-let-7f-2-3p: PBDC1, PMAIP1
hsa-let-7g-3p: H1-4, MAGED1
hsa-miR-892b: MCL1
hsa-miR-1274b: ARHGAP23, RBM20, SORCS2
hsa-miR-1910-5p: MYL6, PRRC2B, YWHAQ
hsa-miR-582-5p: MCL1
hsa-miR-483-3p: BBC3, NUDC, PARD3, SMAD4
hsa-miR-519a-3p: CDKN1A, DICER1, ELAVL1, PTEN, TIMP1, YES1
hsa-miR-2277-5p: H2AC18
hsa-miR-3929: MDM2
hsa-miR-450a-1-3p: BUB1
hsa-miR-1225-5p: GALK1, WDR77
hsa-miR-590-5p: CD163L1, KIAA1671, TGFBR2
hsa-miR-942-5p: CDKN1A, FASN, GTPBP2, HSPA4
hsa-miR-516a-3p: SULF1
hsa-miR-362-5p: EWSR1, NOMO3, TMF1
hsa-miR-221-5p: GATAD2B, RPL15, SGSM1
hsa-miR-3157-5p: CAP1, DIDO1, MED11, PIGS, CNOT12
hsa-miR-422a: CYP7A1, CYP8B1, MLF1, RPS7
hsa-miR-379-5p: IL11
hsa-miR-524-5p: HES1, JAG1
hsa-miR-624-3p: FXN
hsa-miR-3196: NDE1
